Life stage: 467 min post first-cleavage Ce
Species: Caenorhabditis elegans
Database: WormBase development annotations
Description: The time period encompassing the 467th minute post first cleavage at 20 Centigrade with respect to Sulston's lineage tree.
Identifier: WBls:0000578
Parent terms: is a occurrent; is a C. elegans life stage occurring during 2-fold embryo; part of 2-fold embryo Ce

Genes expressed at this stage: WBPaper00040986 (56):
- mnm-2 (Zinc finger protein mnm-2)
- sup-37 (C2H2-type domain-containing protein)
- eor-1 (C2H2-type domain-containing protein;Zinc finger protein)
- nhr-49 (NR LBD domain-containing protein;Nuclear hormone receptor family member nhr-49)
- egl-5 (Homeobox protein egl-5)
- ceh-16 (Homeobox protein engrailed-like ceh-16)
- attf-4 (AT hook-containing protein attf-4)
- gadr-1 (pseudo)
- R144.3 (C2H2-type domain-containing protein)
- elt-1 (GATA-type domain-containing protein;Transcription factor elt-1)
- rad-54.L2 (Helicase ARIP4;Helicase ATP-binding domain-containing protein)
- tps-2 (Alpha,alpha-trehalose-phosphate synthase;Trehalose-6-phosphate phosphatase C-terminal domain-containing protein)
- saeg-2 (Suppressor of activated egl-4 protein 2)
- pgp-3 (Multidrug resistance protein pgp-3)
- glp-1 (glp-1/Notch intracellular domain)
- ama-1 (DNA-directed RNA polymerase II subunit RPB1)
- madf-10 (MADF domain-containing protein)
- fkh-4 (Forkhead box protein fkh-4)
- tbx-8 (T-box transcription factor tbx-8)
- unc-130 (Forkhead box protein unc-130)
- C50F7.5 (Basic proline-rich protein)
- lin-39 (Homeobox protein lin-39)
- moe-3 (CCCH-type zinc finger protein moe-3)
- nhr-68 (NR LBD domain-containing protein;Nuclear hormone receptor family member nhr-68)
- lin-26 (Transcription factor lin-26)
- egl-27 (Egg-laying defective protein 27;GATA-type domain-containing protein)
- ceh-6 (Homeobox protein ceh-6)
- pal-1 (Homeobox protein pal-1)
- F21D5.9 (C2H2-type domain-containing protein)
- dsl-1 (Delta-like protein dsl-1)
- nhr-25 (Nuclear hormone receptor family member nhr-25)
- mab-5 (Homeobox protein mab-5)
- nhr-69 (Nuclear hormone receptor family member nhr-69)
- C25D7.10 (TPT domain-containing protein)
- ceh-43 (Homeobox domain-containing protein;Homeobox protein ceh-43)
- elt-6 (Transcription factor elt-6)
- cnd-1 (Neurogenic differentiation factor 1)
- die-1 (C2H2-type domain-containing protein)
- cdc-5L (Cell division cycle 5-like protein)
- rbm-26 (C3H1-type domain-containing protein;RRM domain-containing protein)
- lsy-27 (Zinc finger protein lsy-27)
- pha-4 (Defective pharyngeal development protein 4)
- nfyb-1 (Nuclear transcription factor Y subunit nfyb-1)
- nhr-23 (Nuclear hormone receptor family member nhr-23)
- ttx-3 (LIM/homeobox protein ttx-3)
- cep-1 (Transcription factor cep-1)
- ges-1 (Gut esterase 1)
- nhr-171 (Nuclear receptor domain-containing protein)
- ceh-21 (Homeobox protein ceh-21)
- ceh-41 (Homeobox domain-containing protein)
- zip-8 (bZIP transcription factor 8)
- myrf-2 (Myelin regulatory factor homolog 2, N-terminal)
- sdz-28 (BTB domain-containing protein)
- alr-1 (Homeobox ARX homolog alr-1)
- dhhc-10 (Palmitoyltransferase)
- swsn-7 (ARID domain-containing protein;SWI/SNF chromatin remodeling complex subunit swsn-7)
